Organism: Saccharomyces cerevisiae S288C
Source: Alliance of Genome Resources disease annotations
Evidence codes: IEA electronic annotation

Associated genes (1):
- POX1 (acyl-CoA oxidase): implicated via orthology, IEA based on ACOX2 (Hsa)

Disease: congenital bile acid synthesis defect 6
A congenital bile acid synthesis defect characterized by increased liver enzymes, decreased cholesterol, and increased serum and urine levels of bile acid intermediates that has material basis in homozygous mutation in the ACOX2 gene on chromosome 3p14.
Identifier: DOID:0111067
Synonyms: CBAS6
Parent terms: is a congenital bile acid synthesis defect
